Disease: ST3GAL3-CDG
Species: Homo sapiens
Database: Orphanet rare diseases and associated genes
Identifier: ORPHA:697734
Parent terms: is a Disorder of protein N-glycosylation; is a Congenital disorder of glycosylation with neurological involvement; is a Rare syndromic intellectual disability without multiple congenital anomalies/dysmorphic syndrome

Associated genes (1):
- ST3GAL3 (ST3 beta-galactoside alpha-2,3-sialyltransferase 3): disease-causing germline mutation(s), PMID:37067065
